Organism: Macaca mulatta
Source: Gene Ontology annotations
Aspect: cellular component
Evidence codes: IEA electronic annotation

Genes annotated directly (1):
- RELN: part of, IEA

GO term: reelin complex
An extracellular complex that binds lipoprotein receptors VLDLR and APOER2, cadherin-related neuronal receptors (CNRs) or alpha3beta1 integrin and induces various downstream, reelin-dependent, phosphorylation cascades. It ultimately affects polarization, differentiation, neuronal migration and layer formation in the embryonic brain and neuron growth, maturation, and synaptic activity in the postnatal and adult brain.
Identifier: GO:0110157
Parent terms: is a extracellular protein-containing complex
